# miconazole TTD 00009302

Organism: Homo sapiens
Source: Enrichr library DSigDB
Set type: genes related to a drug: targets, kinase assay hits, perturbation signatures and literature links
Resource: http://tanlab.ucdenver.edu/DSigDB/DSigDBv1.0/

Genes (16):
- AHR (aryl hydrocarbon receptor)
- CYP19A1 (cytochrome P450 family 19 subfamily A member 1)
- CYP1A2 (cytochrome P450 family 1 subfamily A member 2)
- CYP2C19 (cytochrome P450 family 2 subfamily C member 19)
- CYP2C9 (cytochrome P450 family 2 subfamily C member 9)
- CYP2D6 (cytochrome P450 family 2 subfamily D member 6 (gene/pseudogene))
- CYP3A4 (cytochrome P450 family 3 subfamily A member 4)
- CYP51A1 (cytochrome P450 family 51 subfamily A member 1)
- DRD3 (dopamine receptor D3)
- HCRTR1 (hypocretin receptor 1)
- HSP90AA1 (heat shock protein 90 alpha family class A member 1)
- IDH1 (isocitrate dehydrogenase (NADP(+)) 1)
- KCNK3 (potassium two pore domain channel subfamily K member 3)
- KDM4A (lysine demethylase 4A)
- TDP1 (tyrosyl-DNA phosphodiesterase 1)
- VDR (vitamin D receptor)
